# zolmitriptan

Organism: Rattus norvegicus
Source: DrugCentral

Targets (5):
- Adra2a (adrenoceptor alpha 2A): pKd 8.15; gpcr
- Adra2b (adrenoceptor alpha 2B): pKd 8.15; gpcr
- Adra2c (adrenoceptor alpha 2C): pKd 8.15; gpcr
- Drd1 (dopamine receptor D1): pKd 9.52; gpcr
- Drd2 (dopamine receptor D2): pKd 10.4; gpcr
